Garrodia nereis: curated Gene Ontology annotations
Source: UniProt-GOA
Evidence codes: ISS sequence or structural similarity

mitochondrial inner membrane (cellular component, GO:0005743)
- MT-CYB (Cytochrome b): located in, ISS
